abnormal female genitalia morphology
Mus musculus (genes given as human orthologs), Harmonizome dataset MPO Gene-Phenotype Associations

any structural anomaly of the feminine organs of reproduction or generation, external or internal (Mammalian Phenotype Ontology, MP_0009208)

Link: http://www.informatics.jax.org/searches/Phat.cgi?id=MP:0009208
Set type: phenotype
Association: gene-phenotype associations from phenotyping studies of knockout mice
Measurement: association by various assays depending on phenotype

Genes (328):
ABCA1, ACOX1, ACSL4, ACVR2A, ADAMTS1, ADM, ADRM1, AFP, AHR, AKT1, AKT2, AMBP, AMH, ANTXR1, ANTXR2, APC, AR, ARID5B, ASPM, ATM, ATR, BAX, BBS4, BCL2, BCL2L1,
BECN1, BMAL1, BMF, BMP15, BMP5, BMPR1B, BRCA1, BRCA2, CABLES1, CACNA2D2, CACNB4, CALCRL, CAMK4, CASP2, CASP3, CAV1, CBL, CBS, CBX2, CCDC169-SOHLH2, CCNB1IP1, CCND2, CCS, CD44, CDK2,
CDK4, CDK6, CDKN1B, CDKN1C, CEBPB, CENPB, CFTR, CGA, CHD2, CHD7, CHST10, CHST8, CLPP, COL1A1, COMT, CPEB1, CR1L, CRTC1, CSF1, CSF2, CYP11B2, CYP19A1, CYP27B1, CYP7B1, DACT1,
DAZ2, DAZAP1, DDR2, DDX20, DHX58, DLG1, DMC1, DMRTA1, DND1, DRD2, EBF2, EFEMP1, EFNB2, EGFR, EGR1, ELAVL1, EMX2, EPHA1, ERRFI1, ESR1, ESR2, EWSR1, EXO1, FADS2, FANCA,
FANCC, FANCD2, FANCG, FANCL, FANCM, FAS, FBN1, FIGLA, FOS, FOXC1, FOXJ1, FOXL2, FOXN1, FOXO3, FSHB, FSHR, FST, FZD1, FZD4, GADD45G, GALP, GATA5, GDF9, GDNF, GGT1,
GHR, GJA1, GJA4, GLI3, GNPAT, GNRH1, GNRHR, GPC3, GPR149, HCST, HELQ, HERC2, HFM1, HMGA2, HOXA10, HOXA11, HOXA13, HPGD, HSF2, IFNG, IFNGR1, IGF2R, IL11RA, IL15, IL2RG,
IMMP2L, INHA, INHBA, IRS2, ITGB7, KIF19, KISS1, KISS1R, KIT, KITLG, KL, KPNA1, KRAS, KRT14, LAMC1, LATS1, LBR, LEP, LEPR, LFNG, LGR4, LHB, LHCGR, LHFPL2, LHX1,
LHX3, LHX9, LIF, LIN28A, LIPC, LMX1A, LOXL1, LRP2, LRP6, LZTS2, MAD2L2, MAGEL2, MARK2, MCM8, MCM9, MCPH1, MEI4, MEIOB, MEN1, MEOX2, MERTK, MIDN, MKS1, MLH1, MOS,
MSH4, MSH5, MST1R, NANOS3, NBN, NCOA3, NHLH2, NOBOX, NOS1, NOS2, NOS3, NPC1, NPR2, NR0B1, NR1H2, NR1H3, NR2F2, NR5A1, NR5A2, NTRK2, NUPR1, OSR1, OTX1, OVOL1, PABPC1L,
PAX2, PAX8, PCSK6, PCYT1B, PDCD4, PGD, PGR, PHB2, PIK3CA, PIN1, PLG, PORCN, POSTN, PRDM9, PRKCE, PRLR, PROKR2, PROP1, PSEN1, PSMC3IP, PTEN, PTGER2, PTGS1, PTGS2, PTH2,
PTP4A2, PTPN6, PTX3, RAB25, RAD21L1, RAD51C, RANBP9, RBMS1, REC8, RET, RORA, RSPO1, RSPO2, SAFB, SALL4, SELENBP1, SGPL1, SH2B1, SHH, SIRT1, SLX4, SMC1B, SMCHD1, SMPD3, SOD1,
SOX3, SP4, SPATA22, SPO11, SRY, STAR, STRA8, SUN1, SYCE1, SYCE2, SYCE3, SYCP1, TAF4B, TBPL2, TBX3, TCF21, TERB1, TET1, TEX12, TGFB2, TIAL1, TIMP1, TIPARP, TMPRSS6, TNF,
TNFAIP6, TOM1L2, TP53, TP63, TP73, TRIM25, TRIP13, TYROBP, UBB, UBE3A, VANGL2, VDR, VGF, WHRN, WNT4, WNT5A, WNT6, WNT7A, WNT9B, WT1, WWOX, YBX2, ZC3HC1, ZFX, ZGLP1,
ZP1, ZP2, ZP3
